16778177-Table3
Homo sapiens, Harmonizome dataset GeneSigDB Published Gene Signatures

Study: PMID:16778177
Link: http://genesigdb.org/genesigdb/signaturedetail.jsp?signatureId=16778177-Table3
Set type: PubMedID
Association: gene-PubMedID associations by PubMedID of publication reporting gene signature
Measurement: association by data aggregation

Genes (47):
RERE, MFN2, DNAJC8, PTP4A2, RUNX3, EIF4G3, FUCA1, HMGCL, GNB1, TAF12, ADGRB2, AKR7A2, CTNNBIP1, SDC3, CORT, ECE1, ELOA, TNFRSF1B, RER1, SRRM1, CAMTA1, TNFRSF25, STX12, CLSTN1, NUDC,
UBE4B, LAPTM5, SCNN1D, CLCN6, STMN1, CDC42, CASP9, HMGN2, ARHGEF16, GJB5, CLIC4, CHD5, LYPLA2, PUM1, SLC35E2A, CAPZB, LCK, HTR6, VAMP3, PRDM2, ICMT, PIK3CD
